Disease: amyotrophic lateral sclerosis type 28
Species: Homo sapiens
Database: Rat Genome Database disease ontology annotations
Description: An amyotrophic lateral sclerosis that is characterized by adult onset of slowly progressive limb muscle weakness and atrophy resulting in gait difficulties, loss of ambulation, and distal upper limb weakness and that has material basis in a heterozygous trinucleotide repeat expansion (CGG) in the 5-prime untranslated region of the LRP12 gene on chromosome 8q22.
Identifier: DOID:0081382
Synonyms: ALS28; amyotrophic lateral sclerosis 28
Parent terms: is a autosomal dominant disease; is a amyotrophic lateral sclerosis
Evidence codes: IAGP association of genotype and phenotype

Genes annotated directly (1):
- LRP12 (LDL receptor related protein 12): IAGP from ClinVar; IAGP from OMIM; IAGP from ClinVar PMID:25741868
